microRNA set: regulation of retrograde transport, endosome to Golgi (GO:1905279)
Species: Homo sapiens
Database: miEAA, GO Annotations indirect mature

microRNAs (80):
- hsa-miR-3143
- hsa-miR-548bb-3p
- hsa-miR-7113-3p
- hsa-miR-548ae-3p
- hsa-miR-8485
- hsa-miR-4801
- hsa-miR-548j-3p
- hsa-miR-877-3p
- hsa-miR-3614-3p
- hsa-miR-6817-3p
- hsa-miR-302c-5p
- hsa-miR-3117-3p
- hsa-miR-4639-3p
- hsa-miR-6769b-3p
- hsa-miR-548x-3p
- hsa-miR-21-5p
- hsa-miR-382-3p
- hsa-miR-6758-3p
- hsa-miR-548aq-3p
- hsa-miR-4731-3p
- hsa-miR-4469
- hsa-miR-4663
- hsa-miR-4768-5p
- hsa-miR-1226-3p
- hsa-miR-6715b-3p
- hsa-miR-615-3p
- hsa-miR-582-5p
- hsa-miR-4759
- hsa-miR-7110-3p
- hsa-miR-642a-5p
- hsa-miR-3913-3p
- hsa-miR-6741-3p
- hsa-miR-6751-3p
- hsa-miR-548z
- hsa-miR-548ac
- hsa-miR-3169
- hsa-miR-8083
- hsa-miR-329-3p
- hsa-miR-6892-3p
- hsa-miR-335-5p
- hsa-miR-3183
- hsa-miR-4672
- hsa-miR-26a-5p
- hsa-miR-5696
- hsa-miR-16-5p
- hsa-miR-362-3p
- hsa-miR-6845-3p
- hsa-miR-548aj-3p
- hsa-miR-6074
- hsa-miR-582-3p
- hsa-miR-302b-5p
- hsa-miR-5690
- hsa-miR-302d-5p
- hsa-miR-150-5p
- hsa-miR-6873-3p
- hsa-miR-603
- hsa-miR-4723-3p
- hsa-miR-548am-3p
- hsa-miR-4803
- hsa-miR-6807-5p
- hsa-miR-548d-3p
- hsa-miR-7977
- hsa-miR-935
- hsa-miR-1199-5p
- hsa-miR-6867-3p
- hsa-miR-216b-3p
- hsa-miR-2116-3p
- hsa-miR-3615
- hsa-miR-4713-5p
- hsa-miR-205-5p
- hsa-miR-6768-5p
- hsa-miR-130b-5p
- hsa-miR-1197
- hsa-miR-6812-3p
- hsa-miR-1283
- hsa-miR-532-3p
- hsa-miR-548ah-3p
- hsa-miR-377-3p
- hsa-miR-548h-3p
- hsa-miR-6833-3p
